# immunodeficiency 55

Organism: Danio rerio
Source: Alliance of Genome Resources disease annotations
Evidence codes: IEA electronic annotation

A combined immunodeficiency characterized by intrauterine growth retardation and a defect in DNA replication causing impaired immune cell differentiation in the bone marrow resulting in natural killer cell deficiency and chronic neutropenia that has material basis in homozygous or compound heterozygous mutation in the GINS1 gene on chromosome 20p11.21.

Associated genes (1):
- gins1 (GINS complex subunit 1 (Psf1 homolog)): implicated via orthology, IEA based on GINS1 (Hsa)

Identifier: DOID:0111993
Synonyms: combined immunodeficiency due to GINS1 deficiency; IMD55
Parent terms: is a autosomal recessive disease; is a combined immunodeficiency
